ZBTB14 (zinc finger and BTB domain containing 14)
Homo sapiens, ChEA3 tissue library, skin

Content: genes co-expressed with the factor in samples of this tissue

Co-expressed genes (300):
CLINT1, P2RY1, PPP4R3A, HIPK1, NAP1L2, GATM, H3-3A, PCMTD1, PLEKHF2, PDCD4, RAB14, AXIN2, RAB6A, BCL11B, LRRC1, PANK1, NAB1, RMND5A, PHYHIPL, AADACL2, FAM135A, MRFAP1L1, RP11-569G9.7, MPP7, CLDN8,
TSPAN13, CD9, PPM1B, ID4, NPY1R, CLEC2A, SLC19A2, SIAH1, GRIP1, CLCN3, CPEB2, NEBL, CD1A, OTUD1, AP1AR, GPBP1L1, EGLN1, CCDC152, ANKRD46, AFTPH, NMNAT3, PPP1R2, YTHDC1, ZNF273, KIF21A,
GCH1, FBXW7, PRRC1, LSM14A, MAF, PCDHB4, ETV3, MBTD1, OTUD7A, BTC, CLPX, XK, MAP4K5, TMPRSS11GP, ARHGEF35, ZBTB6, FAM76B, CH507-9B2.9, POLR2M, NPTN, GALNT1, MIER3, MAP3K1, TUSC1, P2RY14,
RP11-35D5.4, RAB1A, CD1E, AFF1, TPRG1, AUTS2, HAL, IL33, SH3D19, GCA, PAQR3, TRA2A, KLRF2, RTN1, CMPK1, MMD, VPS36, SMARCAD1, ZC2HC1A, ADSS2, CDX4, RERGL, MKRN1, RNF149, UBE4B,
GIPC2, SRSF2, FEM1B, ITM2B, KMT2E, CA13, ZBTB18, PTMA, KLF5, EPS15, USP6, ENDOU, DLG2, C11orf71, YTHDF2, ITM2A, ANGPTL5, ZFAND6, IPMK, CDC37L1, GJA1, EEF1AKMT2, STK24, GRHL2, RETREG1,
ZNF711, BRWD3, KDM2B, N4BP2L1, TET3, PPM1L, NDFIP2, REEP1, RALA, TNFRSF19, KLRA1P, PREPL, OSBPL8, GAN, ZRANB2, OARD1, LDLRAD3, PLEKHA1, PRKAA1, MEAF6, ARL5A, UNC5CL, AC025335.1, GLCCI1, RAB10,
LRRC8B, SH3BP2, MAL2, PPP1R14C, TMEM168, RWDD4, IKZF5, HESX1, CILK1, CLEC5A, SMIM13, NDUFA5, LMBRD1, TRIT1, CNOT6, BPIFC, LRIT2, VBP1, ARL6IP6, BCL11A, NHLH2, OR7E28P, CD2AP, REST, TFAP2C,
CUL4A, CCDC6, MTHFD2L, HEY2, CDC42SE2, SLC28A3, YPEL2, CTDSPL2, SPAG16, MBNL2, NIPAL1, TMED2, SLC22A3, RPL22, MREG, ANKRD62P1, GNAI1, RAB11A, CHPT1, MYB, CLCN4, SHTN1, YTHDC2, SLC49A4, FGFR2,
ZC3H11A, AK4, C2orf69, UBE2E2, MAFB, CPEB3, H3-3B, CCL15-CCL14, YTHDF1, TMEM9B, FDX1, CTD-2287O16.1, NUDT4, TNFRSF13C, ARAP2, TIFA, TJP1, CLDND1, WIF1, MAT2B, RAP2A, PHF10, PPP3CB, ZNRF2, CYP4X1,
HOOK1, PCDHB10, FAM13C, DCAF17, KRT77, RP11-452N17.1, ARGLU1, PARG, ATP1B1, KL, GLTP, SLC15A1, SPRY1, PTGDR, SLC22A5, PI4K2B, GOLPH3, SS18L1, WNT16, ISOC1, RPS20, TMEM64, MOB1B, NMU, TANC1,
NFIB, CCL14, FBXO3, RIOX2, KIF13A, RAD23B, ARHGAP12, SRRM1, CTD-2290C23.1, PPP6C, GTF2A1, RAB28, CTD-2104P17.1, PKIA, ACBD3, LMBRD2, PCDHB14, PSMD5, UBE2D1, DOCK9, MYLIP, RORA, TTC32, PERP, MYO6,
RPL23, CNTD1, ZNF418, CNTNAP3B, DYNC1LI2, HOOK3, SPOPL, PCF11, C5orf46, IL22RA2, RAB3D, ACADL, RP11-511I11.1, VANGL2, ATF1, CAPZA3, KCNJ1, KLF11, HLF, LRATD1, TMEM106B, SPIN4, MAGT1, RTN3, EIF4E3
